GO0001702 gastrulation with mouth forming second
Homo sapiens, miEAA, miRWalk GO mature

microRNAs (61):
hsa-miR-548b-3p, hsa-miR-23b-3p, hsa-miR-93-5p, hsa-miR-17-5p, hsa-miR-454-3p, hsa-miR-124-3p, hsa-miR-98-5p, hsa-miR-155-5p, hsa-miR-182-5p, hsa-miR-200a-3p, hsa-miR-149-5p, hsa-miR-92a-3p, hsa-miR-744-5p, hsa-miR-7-5p, hsa-miR-10a-5p, hsa-miR-628-3p, hsa-miR-18a-5p, hsa-miR-200b-3p, hsa-miR-340-5p, hsa-miR-140-3p, hsa-miR-194-5p, hsa-miR-24-3p, hsa-miR-331-3p, hsa-miR-335-5p, hsa-miR-1226-3p,
hsa-miR-423-5p, hsa-miR-215-5p, hsa-miR-34a-5p, hsa-miR-96-5p, hsa-miR-192-5p, hsa-miR-103a-3p, hsa-miR-197-3p, hsa-miR-214-3p, hsa-miR-9-5p, hsa-miR-15a-5p, hsa-miR-221-3p, hsa-miR-940, hsa-miR-1-3p, hsa-miR-615-3p, hsa-miR-20a-5p, hsa-miR-483-3p, hsa-miR-532-3p, hsa-miR-130b-3p, hsa-miR-19b-3p, hsa-miR-16-5p, hsa-miR-19a-3p, hsa-miR-141-3p, hsa-miR-224-5p, hsa-miR-1303, hsa-miR-26a-5p,
hsa-miR-200c-3p, hsa-miR-186-5p, hsa-miR-199a-5p, hsa-miR-130a-3p, hsa-miR-301a-3p, hsa-miR-146a-5p, hsa-miR-30a-5p, hsa-miR-26b-5p, hsa-miR-196a-5p, hsa-miR-101-3p, hsa-miR-148a-3p
